Relations of Homo sapiens DSG4 in curated interaction databases, through Pathway Commons

DSG4 interacts with ANKH (BioGRID) [PMID 33961781]; ANXA9 (BioGRID) [PMID 33961781]; APBA1 (BioGRID) [PMID 33961781]; APIP (IntAct/BioGRID) [PMID 26186194, 28514442, 33961781]; B3GALNT1 (IntAct/BioGRID) [PMID 26186194, 28514442, 33961781]; BHLHE23 (BioGRID) [PMID 33961781]; BLOC1S5 (BioGRID) [PMID 33961781]; BTC (BioGRID) [PMID 33961781]; C1R (BioGRID) [PMID 33961781]; CACUL1 (BioGRID) [PMID 33961781]; CAPZA2 (BioGRID) [PMID 33961781]; CFAP210 (IntAct/BioGRID) [PMID 28514442, 33961781]; COASY (IntAct/BioGRID) [PMID 26186194, 28514442]; CPLX3 (IntAct/BioGRID) [PMID 28514442, 33961781]; CSGALNACT1 (BioGRID) [PMID 33961781]; CXorf66 (BioGRID) [PMID 33961781]; DDX24 (BioGRID) [PMID 35864588]; DHRS12 (BioGRID) [PMID 33961781]; DKK2 (BioGRID) [PMID 33961781]; DOLPP1 (BioGRID) [PMID 33961781]; DRD3 (BioGRID) [PMID 33961781]; DTNBP1 (BioGRID) [PMID 33961781]; DUSP14 (BioGRID) [PMID 33961781]; DYM (BioGRID) [PMID 33961781]; EIF4B (BioGRID) [PMID 29228324].
DSG4 interacts with ELMOD1 (BioGRID) [PMID 26186194, 33961781]; ESR2 (BioGRID) [PMID 29509190]; F11R (BioGRID) [PMID 33961781]; FAM153CP (BioGRID) [PMID 33961781]; FBXL4 (IntAct/BioGRID) [PMID 28514442, 33961781]; FBXO3 (BioGRID) [PMID 33961781]; FNTB (BioGRID) [PMID 33961781]; FOS (BioGRID) [PMID 33961781]; FOXN3 (BioGRID) [PMID 33961781]; FOXP2 (IntAct/BioGRID) [PMID 28514442, 33961781]; FSTL1 (BioGRID) [PMID 33961781]; GABARAPL2 (IntAct) [PMID 20562859]; GEMIN7 (BioGRID) [PMID 33961781]; GSC (IntAct/BioGRID) [PMID 28514442, 33961781]; HEPN1 (BioGRID) [PMID 33961781]; HERC3 (BioGRID) [PMID 33961781]; IL31RA (IntAct/BioGRID) [PMID 28514442, 33961781]; IQUB (BioGRID) [PMID 33961781]; ISCA2 (BioGRID) [PMID 33961781]; ITGAD (BioGRID) [PMID 33961781]; KDELR2 (BioGRID) [PMID 33961781]; KIF3A (IntAct/BioGRID) [PMID 28514442, 33961781]; LACC1 (IntAct/BioGRID) [PMID 26186194, 28514442, 33961781]; LAIR2 (BioGRID) [PMID 33961781]; LPCAT4 (IntAct/BioGRID) [PMID 28514442, 33961781].
DSG4 interacts with LRCH1 (BioGRID) [PMID 33961781]; MAPK9 (BioGRID) [PMID 26186194, 33961781]; MAS1 (IntAct/BioGRID) [PMID 28514442, 33961781]; MCCC1 (BioGRID) [PMID 33961781]; MRPL38 (IntAct/BioGRID) [PMID 28514442, 33961781]; MRPS18C (BioGRID) [PMID 33961781]; NEK4 (IntAct/BioGRID) [PMID 25798074]; NPAP1 (BioGRID) [PMID 33961781]; NPM1 (BioGRID) [PMID 30532072]; NR3C1 (BioGRID) [PMID 31182584]; NSMAF (IntAct/BioGRID) [PMID 28514442, 33961781]; OAZ3 (IntAct/BioGRID) [PMID 28514442, 33961781]; OR51E2 (IntAct/BioGRID) [PMID 26186194, 28514442, 33961781]; OTULIN (BioGRID) [PMID 33961781]; P2RY8 (BioGRID) [PMID 26186194]; PEMT (BioGRID) [PMID 33961781]; PFN2 (BioGRID) [PMID 33961781]; PLD5 (BioGRID) [PMID 33961781]; PML (BioGRID) [PMID 30532072]; PMM1 (IntAct/BioGRID) [PMID 26186194, 28514442, 33961781]; PNMA2 (BioGRID) [PMID 33961781]; POLG2 (BioGRID) [PMID 33961781]; POPDC2 (IntAct/BioGRID) [PMID 28514442]; PTDSS1 (BioGRID) [PMID 33961781]; PYHIN1 (IntAct/BioGRID) [PMID 26186194, 28514442, 33961781].
DSG4 interacts with RAB11B (IntAct/BioGRID) [PMID 26186194, 28514442]; RAB9B (BioGRID) [PMID 33961781]; RAC1 (BioGRID) [PMID 35271311]; RARA (BioGRID) [PMID 30532072]; RASGRP4 (IntAct/BioGRID) [PMID 28514442, 33961781]; RDH13 (BioGRID) [PMID 33961781]; REEP2 (IntAct/BioGRID) [PMID 28514442, 33961781]; RPN2 (IntAct/BioGRID) [PMID 28514442, 33961781]; RYK (BioGRID) [PMID 33961781]; SAMHD1 (BioGRID) [PMID 33961781]; SETDB2 (IntAct/BioGRID) [PMID 28514442, 33961781]; SGIP1 (BioGRID) [PMID 33961781]; SGO2 (IntAct/BioGRID) [PMID 26186194, 28514442, 33961781]; SKA2 (BioGRID) [PMID 33961781]; SLC22A9 (IntAct/BioGRID) [PMID 28514442, 33961781]; SMAD9 (IntAct/BioGRID) [PMID 26186194, 28514442, 33961781]; SMARCD1 (IntAct/BioGRID) [PMID 26186194, 28514442, 33961781]; SPANXC (BioGRID) [PMID 33961781]; SPARCL1 (BioGRID) [PMID 33961781]; SRMS (BioGRID) [PMID 33961781]; SRSF10 (BioGRID) [PMID 33961781]; ST6GALNAC3 (IntAct/BioGRID) [PMID 26186194, 28514442, 33961781]; SYP (BioGRID) [PMID 33961781]; SYT16 (IntAct/BioGRID) [PMID 28514442, 33961781]; TESMIN (BioGRID) [PMID 33961781].
DSG4 interacts with TEX35 (IntAct/BioGRID) [PMID 26186194, 28514442, 33961781]; TFG (IntAct/BioGRID) [PMID 26186194, 28514442, 33961781]; TGIF2LX (BioGRID) [PMID 33961781]; THNSL1 (BioGRID) [PMID 33961781]; TMEM35B (BioGRID) [PMID 33961781]; UGT1A9 (BioGRID) [PMID 33961781]; USP6NL (BioGRID) [PMID 33961781]; VTI1B (IntAct/BioGRID) [PMID 26186194, 28514442, 33961781]; YIF1B (BioGRID) [PMID 33961781]; ZMAT4 (IntAct/BioGRID) [PMID 28514442, 33961781]; ZNF597 (BioGRID) [PMID 33961781].